# polycystic kidney disease 3

Organism: Xenopus tropicalis
Source: Alliance of Genome Resources disease annotations
Evidence codes: IEA electronic annotation

A autosomal dominant polycystic kidney disease that has material basis in autosomal dominant inheritance of mutation in the GANAB gene on chromosome 11q12.3.

Associated genes (1):
- ganab (glucosidase II alpha subunit): implicated via orthology, IEA based on GANAB (Hsa)

Identifier: DOID:0110860
Synonyms: adult polycystic kidney disease, type 3; adult polycystic kidney disease, type III; APKD3; PKD3; polycystic kidney disease 3 with or without polycystic liver disease
Parent terms: is a autosomal dominant polycystic kidney disease
